Relations of Homo sapiens FKBP3 in curated interaction databases, through Pathway Commons

FKBP3 interacts with ABAT (BioGRID) [PMID 31536960]; ABCF1 (BioGRID) [PMID 22863883]; AGR2 (BioGRID) [PMID 30575818]; AK4 (BioGRID) [PMID 33961781]; ANP32A (BioGRID) [PMID 24981860]; ANP32B (BioGRID) [PMID 24981860]; ATG16L1 (BioGRID) [PMID 30196744]; B3GNT2 (BioGRID) [PMID 33961781]; BAP1 (BioGRID) [PMID 35446349]; BARD1 (BioGRID) [PMID 22990118]; BASP1 (BioGRID) [PMID 24981860]; BCAR1 (IntAct) [PMID 28007913]; BIRC3 (BioGRID) [PMID 30948266]; BRD4 (BioGRID) [PMID 32416067]; CALM1 (BioGRID) [PMID 15840729, 24981860]; CALM2 (BioGRID) [PMID 15840729, 24981860]; CALM3 (BioGRID) [PMID 15840729, 24981860]; CALR (BioGRID) [PMID 24981860]; CCNF (BioGRID) [PMID 36114006]; CD274 (BioGRID) [PMID 32941674]; CDC42 (BioGRID) [PMID 31478661]; CDK9 (BioGRID) [PMID 26209609]; CEP19 (IntAct/BioGRID) [PMID 26638075]; CFTR (IntAct) [PMID 36012204]; CGGBP1 (BioGRID) [PMID 26344197].
FKBP3 interacts with CSNK2A1 (HPRD) [PMID 7689229]; CSNK2A2 (HPRD) [PMID 7689229]; CSNK2B (HPRD) [PMID 7689229]; DDX1 (BioGRID) [PMID 22863883]; DIMT1 (BioGRID) [PMID 22863883]; DYNLL1 (BioGRID) [PMID 22863883]; E2F4 (BioGRID) [PMID 35253629]; EDC4 (BioGRID) [PMID 22863883]; EFTUD2 (BioGRID) [PMID 28515276]; EIF2B2 (BioGRID) [PMID 22863883]; EIF2B3 (BioGRID) [PMID 22863883]; EIF6 (BioGRID) [PMID 24981860]; ERBB2 (IntAct/BioGRID) [PMID 31980649]; ESR1 (IntAct/BioGRID) [PMID 31527615]; ETFA (BioGRID) [PMID 31536960]; EWSR1 (BioGRID) [PMID 24999758]; FBL (BioGRID) [PMID 34079125]; FBXO25 (BioGRID) [PMID 23940030]; HDAC1 (BioGRID/HPRD) [PMID 11532945]; HDAC2 (BioGRID/HPRD) [PMID 11532945]; HINT2 (BioGRID) [PMID 31536960]; HLA-B (IntAct) [PMID 17353931]; HMGA1 (BioGRID) [PMID 24981860]; HMGCS1 (BioGRID) [PMID 19953087]; HNF4A (BIND) [PMID 14988562].
FKBP3 interacts with HNRNPA2B1 (BioGRID) [PMID 22863883]; HNRNPH1 (BioGRID) [PMID 26760575]; HNRNPU (BioGRID) [PMID 22863883]; HSPA8 (BioGRID) [PMID 32687490]; IGF2BP3 (BioGRID) [PMID 22863883]; ILF2 (BioGRID) [PMID 22863883]; KRT18 (BioGRID) [PMID 22863883]; LRRFIP1 (BioGRID) [PMID 22939629]; MAP1S (BioGRID) [PMID 22863883]; MAP3K7 (IntAct/BioGRID) [PMID 32707033]; MAPT (IntAct/BioGRID) [PMID 26269332, 35063084]; MARCKS (BioGRID) [PMID 24981860]; MCC (IntAct) [PMID 17353931]; MDM2 (IntAct/BioGRID) [PMID 19166840]; MSX2 (BioGRID) [PMID 35356984]; MTA2 (BioGRID) [PMID 12920132]; MTOR (BioGRID) [PMID 35211260]; MYH10 (BioGRID) [PMID 22939629]; MYLK4 (IntAct/BioGRID) [PMID 32707033]; NAA40 (BioGRID) [PMID 33916271]; NACA (BioGRID) [PMID 24981860]; NCBP3 (IntAct) [PMID 26382858]; NEDD4 (IntAct/BioGRID) [PMID 19953087, 24981860]; NEDD4L (BioGRID) [PMID 19953087]; NELFB (BioGRID) [PMID 22863883].
FKBP3 interacts with NME2 (BioGRID) [PMID 33961781]; NMT1 (BioGRID) [PMID 22863883]; NTRK1 (BioGRID) [PMID 25921289]; OSGEP (BioGRID) [PMID 33961781]; OTUB1 (IntAct) [PMID 26752685]; PACSIN3 (BioGRID) [PMID 22939629]; PAK4 (IntAct) [PMID 29100370]; PARK7 (BioGRID) [PMID 24981860]; PARP2 (IntAct) [PMID 21812934]; PDIA4 (BioGRID) [PMID 24981860]; PEBP1 (BioGRID) [PMID 24981860]; PFN1 (BioGRID) [PMID 24981860]; PGAM1 (BioGRID) [PMID 24981860]; PHKA1 (BioGRID) [PMID 33961781]; PMAIP1 (BioGRID) [PMID 32913203]; PPIA (BioGRID) [PMID 31536960]; PPIB (BioGRID) [PMID 24981860]; PRKCSH (BioGRID) [PMID 24981860]; PRKCZ (IntAct/BioGRID) [PMID 32707033]; PRKN (BioGRID) [PMID 32929329]; PTMS (BioGRID) [PMID 24981860]; RAF1 (BioGRID) [PMID 36244648]; RBM8A (BioGRID) [PMID 24981860]; RFC4 (BioGRID) [PMID 22863883]; RICTOR (BioGRID) [PMID 35973513].
FKBP3 interacts with RIPK4 (IntAct/BioGRID) [PMID 32707033]; RPN2 (BioGRID) [PMID 36168628]; RTRAF (BioGRID) [PMID 22863883]; SEC16A (BioGRID) [PMID 22863883]; SMURF1 (BioGRID) [PMID 20804422]; SNCA (BioGRID) [PMID 36634849]; SNRNP27 (BioGRID) [PMID 33961781]; SRPK1 (IntAct/BioGRID) [PMID 23602568]; STAU1 (BioGRID) [PMID 29395067, 36232890]; STMN1 (BioGRID) [PMID 24981860]; SUMO2 (BioGRID) [PMID 24981860]; SYNCRIP (BioGRID) [PMID 22863883]; TIMELESS (BioGRID) [PMID 22939629]; TKT (BioGRID) [PMID 24981860]; TNIK (IntAct) [PMID 17353931]; TOP3B (BioGRID) [PMID 34709727]; TP53 (BioGRID) [PMID 19166840]; TPM3 (BioGRID) [PMID 24981860]; TRIM26 (BioGRID) [PMID 33869196]; TRIM67 (BioGRID) [PMID 36215168]; WDR5 (BioGRID) [PMID 33022573]; WIF1 (BioGRID) [PMID 33961781]; YBX1 (BioGRID) [PMID 22863883]; YKT6 (BioGRID) [PMID 31536960]; YY1 (BioGRID/HPRD) [PMID 11532945].
FKBP3 interacts with ZBTB2 (BioGRID) [PMID 33961781]; ZRANB1 (BioGRID) [PMID 35944360].